Gene set: Tetratricopeptide repeat
Organism: Homo sapiens
Source: Harmonizome dataset InterPro Predicted Protein Domain Annotations
Set type: protein domain
Association: protein-protein domain associations by sequence similarity to domain signatures
Measurement: association by computational motif search
Link: https://www.ebi.ac.uk/interpro/entry/IPR019734

Genes (122):
- AIP (AHR interacting HSP90 co-chaperone)
- ANAPC7 (anaphase promoting complex subunit 7)
- APPBP2 (amyloid beta precursor protein binding protein 2)
- ASPH (aspartate beta-hydroxylase)
- BBS4 (Bardet-Biedl syndrome 4)
- CABIN1 (calcineurin binding protein 1)
- CDC16 (cell division cycle 16)
- CDC23 (cell division cycle 23)
- CDC27 (cell division cycle 27)
- CEP70 (centrosomal protein 70)
- CFAP70 (cilia and flagella associated protein 70)
- CNOT10 (CCR4-NOT transcription complex subunit 10)
- CTR9 (CTR9 component of Paf1/RNA polymerase II complex)
- DNAAF4 (dynein axonemal assembly factor 4)
- DNAJC3 (DnaJ heat shock protein family (Hsp40) member C3)
- DNAJC7 (DnaJ heat shock protein family (Hsp40) member C7)
- EMC2 (ER membrane protein complex subunit 2)
- FANCG (FA complementation group G)
- FICD (FIC domain protein adenylyltransferase)
- FKBP4 (FKBP prolyl isomerase 4)
- FKBP5 (FKBP prolyl isomerase 5)
- FKBP8 (FKBP prolyl isomerase 8)
- FKBPL (FKBP prolyl isomerase like)
- GPSM1 (G protein signaling modulator 1)
- GPSM2 (G protein signaling modulator 2)
- GTF3C3 (general transcription factor IIIC subunit 3)
- IFIT1 (interferon induced protein with tetratricopeptide repeats 1)
- IFIT1B (interferon induced protein with tetratricopeptide repeats 1B)
- IFIT2 (interferon induced protein with tetratricopeptide repeats 2)
- IFIT3 (interferon induced protein with tetratricopeptide repeats 3)
- IFIT5 (interferon induced protein with tetratricopeptide repeats 5)
- IFT70A (intraflagellar transport 70A)
- IFT70B (intraflagellar transport 70B)
- IFT88 (intraflagellar transport 88)
- KDM6A (lysine demethylase 6A)
- KLC1 (kinesin light chain 1)
- KLC2 (kinesin light chain 2)
- KLC3 (kinesin light chain 3)
- KLC4 (kinesin light chain 4)
- LONRF1 (LON peptidase N-terminal domain and ring finger 1)
- LONRF2 (LON peptidase N-terminal domain and ring finger 2)
- LONRF3 (LON peptidase N-terminal domain and ring finger 3)
- LRP2BP (LRP2 binding protein)
- NAA15 (N-alpha-acetyltransferase 15, NatA auxiliary subunit)
- NAA16 (N-alpha-acetyltransferase 16, NatA auxiliary subunit)
- NASP (nuclear autoantigenic sperm protein)
- NCF2 (neutrophil cytosolic factor 2)
- NOXA1 (NADPH oxidase activator 1)
- NPHP3 (nephrocystin 3)
- ODAD4 (outer dynein arm docking complex subunit 4)
- OGT (O-linked N-acetylglucosamine (GlcNAc) transferase)
- P4HA1 (prolyl 4-hydroxylase subunit alpha 1)
- P4HA2 (prolyl 4-hydroxylase subunit alpha 2)
- PEX5 (peroxisomal biogenesis factor 5)
- PEX5L (peroxisomal biogenesis factor 5 like)
- PPID (peptidylprolyl isomerase D)
- PPP5C (protein phosphatase 5 catalytic subunit)
- PRMT9 (protein arginine methyltransferase 9)
- PRPF6 (pre-mRNA processing factor 6)
- RANBP2 (RAN binding protein 2)
- RAPSN (receptor associated protein of the synapse)
- RGPD1 (RANBP2 like and GRIP domain containing 1)
- RGPD2 (RANBP2 like and GRIP domain containing 2)
- RGPD3 (RANBP2 like and GRIP domain containing 3)
- RGPD4 (RANBP2 like and GRIP domain containing 4)
- RGPD6 (RANBP2 like and GRIP domain containing 6)
- RGPD8 (RANBP2 like and GRIP domain containing 8)
- RPAP3 (RNA polymerase II associated protein 3)
- SGTA (small glutamine rich tetratricopeptide repeat co-chaperone alpha)
- SGTB (small glutamine rich tetratricopeptide repeat co-chaperone beta)
- SH3TC1 (SH3 domain and tetratricopeptide repeats 1)
- SH3TC2 (SH3 domain and tetratricopeptide repeats 2)
- SKIC3 (SKI3 subunit of superkiller complex)
- SPAG1 (sperm associated antigen 1)
- SRP72 (signal recognition particle 72)
- ST13 (ST13 Hsp70 interacting protein)
- STIP1 (stress induced phosphoprotein 1)
- STUB1 (STIP1 homology and U-box containing protein 1)
- SUGT1 (SGT1 assembly cochaperone of MIS12 kinetochore complex)
- TANC1 (tetratricopeptide repeat, ankyrin repeat and coiled-coil containing 1)
- TANC2 (tetratricopeptide repeat, ankyrin repeat and coiled-coil containing 2)
- TMTC1 (transmembrane O-mannosyltransferase targeting cadherins 1)
- TMTC2 (transmembrane O-mannosyltransferase targeting cadherins 2)
- TMTC3 (transmembrane O-mannosyltransferase targeting cadherins 3)
- TMTC4 (transmembrane O-mannosyltransferase targeting cadherins 4)
- TOMM34 (translocase of outer mitochondrial membrane 34)
- TOMM70 (translocase of outer mitochondrial membrane 70)
- TONSL (tonsoku like, DNA repair protein)
- TRAPPC12 (trafficking protein particle complex subunit 12)
- TTC1 (tetratricopeptide repeat domain 1)
- TTC12 (tetratricopeptide repeat domain 12)
- TTC13 (tetratricopeptide repeat domain 13)
- TTC14 (tetratricopeptide repeat domain 14)
- TTC16 (tetratricopeptide repeat domain 16)
- TTC17 (tetratricopeptide repeat domain 17)
- TTC21A (tetratricopeptide repeat domain 21A)
- TTC21B (tetratricopeptide repeat domain 21B)
- TTC22 (tetratricopeptide repeat domain 22)
- TTC24 (tetratricopeptide repeat domain 24)
- TTC27 (tetratricopeptide repeat domain 27)
- TTC28 (tetratricopeptide repeat domain 28)
- TTC29 (tetratricopeptide repeat domain 29)
- TTC3 (tetratricopeptide repeat domain 3)
- TTC31 (tetratricopeptide repeat domain 31)
- TTC32 (tetratricopeptide repeat domain 32)
- TTC33 (tetratricopeptide repeat domain 33)
- TTC34 (tetratricopeptide repeat domain 34)
- TTC36 (tetratricopeptide repeat domain 36)
- TTC39A (tetratricopeptide repeat domain 39A)
- TTC4 (tetratricopeptide repeat domain 4)
- TTC5 (tetratricopeptide repeat domain 5)
- TTC7A (tetratricopeptide repeat domain 7A)
- TTC7B (tetratricopeptide repeat domain 7B)
- TTC8 (tetratricopeptide repeat domain 8)
- TTC9 (tetratricopeptide repeat domain 9)
- TTC9B (tetratricopeptide repeat domain 9B)
- TTC9C (tetratricopeptide repeat domain 9C)
- UNC45A (unc-45 myosin chaperone A)
- UNC45B (unc-45 myosin chaperone B)
- UTY (ubiquitously transcribed tetratricopeptide repeat containing, Y-linked)
- XAB2 (XPA binding protein 2)
- ZC3H7B (zinc finger CCCH-type containing 7B)
